Gene list: PMC7566571-supp 075176.120 Supplemental Tables.xlsx-Supplemental Table S9-Down In OE HAC
Species: Homo sapiens
Database: Enrichr library Rummagene signatures
Study: PMC7566571
Set type: gene sets mined from supplementary tables of open-access papers
Resource: https://rummagene.com/

Labelled down (261):
ABCC4 AKIP1 ALDH1A2 ALDH6A1 ANTXR1 AOX1 API5 APPL2 ARL5A ARMH3 ATOH8 ATP2C1 ATP6V0E1 ATP6V1G1 AURKA B3GNT6 BET1 BZW2 CANX CAPN5 CAPZA2 CASP3 CCDC97 CCNK CD151
CD276 CD300LG CD46 CD59 CD68 CEBPD CFAP68 CHCHD3 CLDND1 CMTM6 CNPY2 COL1A2 COL4A1 COL4A2 CREG1 CROT CTCFL CUL4A CXCL5 CXCL6 CYB561D1 CYP27A1 DBT DCTN6 DCUN1D4
DDHD2 DERL1 DESI2 DGCR2 DKK1 DNAL4 DPAGT1 DRAM2 DUSP18 EDEM2 EI24 ELOVL5 ENAH ENG ENPP2 ERLEC1 ERLIN1 ERLIN2 ERMP1 EWSR1 FAM117B FAM174A FAM89B FAXDC2 FBXO21
FILIP1L FKBP14 FKBP1A FKBP1C FNBP1L FNDC1 FNDC4 FRMD6 FZD4 FZD6 GABARAPL1 GABARAPL3 GALC GALNT16 GCNT3 GINM1 GM2A GOLM1 GPX8 GREM1 GTF2H5 GTF3C2 HDAC3 HERC6 HIGD2A
HIGD2B HLTF HMGN1 HOPX HOXC4 HYOU1 ID3 IDH1 IFT81 ISCA2 JAM3 KCTD14 KCTD3 KIAA1191 KYNU LAMA1 LARGE1 LOXL3 LYRM2 MAGED1 MAN1A2 MAN1C1 MAOA MAP1LC3B MAP1LC3B2
MEDAG MEGF10 METTL9 MGST1 MLEC MOB3A MPC1 MRPL43 MRPS10 MRPS18C MT1X MT2A NABP2 NAGPA NCBP2 NCBP2L NDUFA12 NDUFS8 NET1 NEU1 NIN NIPAL3 NMT2 NOTCH3 NTAN1
NUDT10 NUDT11 OLFML2B OSBPL5 PARVA PDK4 PDXDC1 PDXDC2P PERP PEX2 PFKM PIP5K1C PIR PLCD3 PLIN2 PLPP1 PNPLA2 PPP1CB PRR16 PTPRU RAB29 RBSN RDH10 RECK RHBDD2
RHNO1 RHOBTB3 RIPOR1 RMDN3 RNF135 RNF170 RPP21 RSPO2 RSPO3 SCD SELENBP1 SELENON SEMA4F SERPINB1 SETDB2 SFXN1 SGCB SHROOM3 SKP1 SLC22A17 SLC25A12 SLC25A23 SLC27A1 SLC47A1 SLC47A2
SLC50A1 SLC7A5 SLF2 SLFN5 SNRNP40 SNX16 SNX33 SOCS4 SRD5A1 SRP14 SRXN1 ST8SIA4 STARD3NL STAT4 STC1 STEAP2 STX5 STX7 SUSD3 TAX1BP3 TBC1D2B TBC1D9B TBCA THAP1 TIPE3
TMED2 TMEM185A TMEM50B TMEM62 TNFAIP6 TPD52L1 TPGS2 TPST1 TREM1 TRIM68 TTC8 TWIST1 UBA5 UBA52 UBE2E2 UBLCP1 UBQLN4 UQCR10 UROD VASN VCAN VMA22 WBP1L WDR82 WLS
XPR1 ZBTB9 ZDHHC16 ZDHHC7 ZEB2 ZFP36L2 ZFYVE26 ZMYM3 ZMYM4 ZMYM6 ZNF428
